# ZNF561 (zinc finger protein 561)

Organism: Homo sapiens
Source: ChEA3 tissue library, heart
Content: genes co-expressed with the factor in samples of this tissue

Co-expressed genes (300):
AP3B1, CLINT1, SNX30, SEC31A, TMEM181, COPB1, SEC23IP, TRAF5, RARS2, MTMR2, DDX47, TMEM237, ZKSCAN5, TMEM184C, KIF3B, PLRG1, DZIP1, TTC8, PSMD5, VPS41, STT3A, CNN3, CCDC6, TAF2, GTF2H1,
NSF, LZTFL1, SLC37A3, NIPA2, SMG8, AKAP10, GOLGA5, SEC24A, RPS6KC1, TCTN3, BBS7, TLK1, NOL8, TTC9C, PRKCI, UTP14C, WWC2, SRP54, MAP4K5, ACTR3, FKTN, TPGS2, PGM3, KLHL20, IARS1,
ZFP69B, FIG4, OCRL, MPZL1, AIRIM, DHX40, SDAD1, TRIM32, GOPC, TCAF1, COG6, PIGG, POGLUT2, PRRC1, DDX20, AREL1, YME1L1, TCP11L1, SPTLC2, LIMK2, POLH, EXTL2, ZNF45, INTS13, BACE1,
SCFD1, ACACA, ZNF281, GNAQ, CDK8, SUSD1, TPST1, RSPRY1, SRPK2, RNF111, GTF2H3, ZNF317, MAN2A1, RP2, FAF2, SMC6, TRIM37, ZFC3H1, LPIN2, SLC31A1, NARS1, FZD6, RAP1GDS1, BFAR, DCTN5,
C10orf88, GPX8, SPIN3, SLC30A6, YIPF5, ITSN1, RBBP9, SCRN1, SNX2, DOCK7, ZNHIT6, AGPS, SLC24A1, MED1, PPP1R21, SNX7, ACTR2, MYH10, WDR19, LAMP2, CTR9, ADAMTS3, RAB23, VPS4B, S100PBP,
AZI2, ADAM10, R3HDM1, DEPDC7, PALS1, TULP3, TIGD2, GBA1LP, TTC3, ANKIB1, XPOT, ZNF425, UTP25, GLT8D1, OXSR1, ZKSCAN4, SEC24D, PAWR, PON2, NT5C2, DUSP11, ORMDL1, GTF2B, ASCC3, SPATA31H1,
CDC23, FKBP14, CEP164, COPB2, SIPA1L1, CTPS1, RCOR1, USP14, JRKL, MED23, MAP3K7, SLC39A6, RAI14, ABI1, CEMIP2, ZNF625-ZNF20, SERAC1, TCF12, TRIM5, EXT1, TNKS2, PMS2, ATF6, SESTD1, VIPAS39,
TRAF3, ROR1, DCTD, TOR1A, SSR1, BBS4, POLR1B, DDX31, RPGRIP1L, PIP5K1A, ATP2C1, WDR11, TTC17, UBP1, RMND1, RFX7, DCAF17, TMEM60, RPN2, EXT2, LARS1, APPBP2, ZC3H7A, CSNK1G3, MINPP1,
RIOK2, UBLCP1, WASHC5, E2F3, OSTC, ANKRA2, ARF4, B4GALT4, GOLGA7, ARFIP1, TPM4, PPME1, OSBPL3, SDC1, CLTC, CAPRIN1, ENTPD7, URI1, SKIC3, STK36, ZNF616, RARS1, PGM2, WDFY1, SUPT20H,
IDH1, DDX52, CTBS, POP1, RYK, TOPORS, DESI2, SLC35G1, SLC36A1, GFPT1, AP4E1, RNF170, PARP4, FBXO33, USP48, NOC3L, CCNG2, ATP11C, STON1, TGDS, CAPZA1, DCAF13, PRKD1, PHAX, USP32,
XRN2, FMNL2, ADAMTS12, BTD, TP53, IFT52, HS2ST1, ZUP1, ALG2, CD2AP, PGM2L1, N4BP1, CAPRIN2, KIAA0753, OGFOD1, GORASP2, GALNT10, PDIA3, MSH3, PTTG1IP, SNX24, LUZP1, ARHGEF26, SH3PXD2A, CDV3,
ANOS1, CALU, WIPF2, ZNF610, ADAM17, HPS4, ATMIN, ZDHHC6, GLS, MBTPS2, ZNF146, DCBLD1, NDST1, DERL2, GLB1L, DDB2, ZW10, MINDY3, TMEM17, TIMM10B, NIPA1, NCBP1, CUL2, FNBP1, SS18
